Organism: Homo sapiens
Source: Enrichr library Reactome 2022
Set type: genes taking part in a curated pathway
Resource: https://reactome.org/download-data

Genes (41):
- PDHA2 (pyruvate dehydrogenase E1 subunit alpha 2)
- ADH7 (alcohol dehydrogenase 7 (class IV), mu or sigma polypeptide)
- ALDH1A3 (aldehyde dehydrogenase 1 family member A3)
- CYP26A1 (cytochrome P450 family 26 subfamily A member 1)
- RDH16 (retinol dehydrogenase 16)
- DHRS4 (dehydrogenase/reductase 4)
- RDH5 (retinol dehydrogenase 5)
- PDK2 (pyruvate dehydrogenase kinase 2)
- ADH1A (alcohol dehydrogenase 1A (class I), alpha polypeptide)
- PDK4 (pyruvate dehydrogenase kinase 4)
- CYP26C1 (cytochrome P450 family 26 subfamily C member 1)
- DHRS9 (dehydrogenase/reductase 9)
- PDHX (pyruvate dehydrogenase complex component X)
- CPT1A (carnitine palmitoyltransferase 1A)
- ALDH8A1 (aldehyde dehydrogenase 8 family member A1)
- RARG (retinoic acid receptor gamma)
- DHRS3 (dehydrogenase/reductase 3)
- RDH14 (retinol dehydrogenase 14)
- RARA (retinoic acid receptor alpha)
- RXRB (retinoid X receptor beta)
- AKR1C3 (aldo-keto reductase family 1 member C3)
- RDH11 (retinol dehydrogenase 11)
- RARB (retinoic acid receptor beta)
- PDHB (pyruvate dehydrogenase E1 subunit beta)
- CRABP1 (cellular retinoic acid binding protein 1)
- CYP26B1 (cytochrome P450 family 26 subfamily B member 1)
- ALDH1A2 (aldehyde dehydrogenase 1 family member A2)
- PDPK1 (3-phosphoinositide dependent protein kinase 1)
- DLAT (dihydrolipoamide S-acetyltransferase)
- ALDH1A1 (aldehyde dehydrogenase 1 family member A1)
- RDH10 (retinol dehydrogenase 10)
- RXRA (retinoid X receptor alpha)
- PDK3 (pyruvate dehydrogenase kinase 3)
- PPARD (peroxisome proliferator activated receptor delta)
- CRABP2 (cellular retinoic acid binding protein 2)
- RDH13 (retinol dehydrogenase 13)
- SDR16C5 (short chain dehydrogenase/reductase family 16C member 5)
- PDHA1 (pyruvate dehydrogenase E1 subunit alpha 1)
- RXRG (retinoid X receptor gamma)
- ADH1C (alcohol dehydrogenase 1C (class I), gamma polypeptide)
- LDHD (lactate dehydrogenase D)

Gene list: Signaling By Retinoic Acid R-HSA-5362517
